Organism: Pseudomonas aeruginosa PAO1
Source: Gene Ontology annotations
Aspect: molecular function
Evidence codes: IBA biological aspect of ancestor; IDA direct assay; IEA electronic annotation; ISS sequence or structural similarity

Genes annotated directly (4):
- ftsY (signal recognition particle receptor FtsY): enables, IBA; IEA
- PA2945 (cobalamin biosynthesis protein CobW): enables, ISS
- PA4358 (ferrous iron transporter B): enables, IDA PMID:26934982; IEA
- ureG (urease accessory protein UreG): enables, IEA; ISS PMID:15542602

Genes annotated directly: enables, IEA (12):
selB, PA5567, ffh, prfC, PA4943, fusA1, infB, lepA, cysN, tufA, era, fusA2

Genes annotated directly: enables, IEA; IBA (5):
- PA4952
- typA (regulatory protein TypA)
- ftsZ (cell division protein FtsZ)
- obg
- flhF (flagellar biosynthesis regulator FlhF)

GO term: GTPase activity
Catalysis of the reaction: GTP + H2O = GDP + H+ + phosphate.
Identifier: GO:0003924
Parent terms: is a ribonucleoside triphosphate phosphatase activity
